IL15 (Homo sapiens): relations recorded in curated interaction databases

IL15 interacts with APP (BioGRID) [PMID 21832049]; COL14A1 (BioGRID) [PMID 33961781]; GAPDHS (BioGRID) [PMID 33961781]; GLIS2 (IntAct) [PMID 33179750]; HHEX (IntAct) [PMID 33179750]; HNF4A (BIND) [PMID 14988562]; HOXA6 (IntAct) [PMID 33179750]; IL15RA (IntAct/DIP/HPRD) [PMID 7641685, 10903799, 16284400, 23104097]; IL2RB (IntAct/DIP/HPRD) [PMID 8026467, 10903799, 23104097, 25416956]; IL2RG (IntAct/DIP/HPRD) [PMID 8026467, 8178155, 8568232, 9371812, 10903799, 23104097]; IRX5 (IntAct) [PMID 33179750]; IRX6 (IntAct) [PMID 33179750]; KLF12 (IntAct) [PMID 33179750]; KLF3 (IntAct) [PMID 33179750]; KLF4 (IntAct) [PMID 33179750]; LRIG1 (BioGRID) [PMID 33961781]; MAZ (IntAct) [PMID 33179750]; MYC (BIND) [PMID 12808131]; NKX2-2 (IntAct) [PMID 33179750]; POLR1H (IntAct/BioGRID) [PMID 21988832]; S100P (BioGRID) [PMID 36233301]; SOX14 (IntAct) [PMID 33179750]; SP4 (IntAct) [PMID 33179750]; STAT5B (IntAct/BioGRID) [PMID 21988832]; TFAP2B (IntAct) [PMID 33179750].
IL15 interacts with TRAF3 (IntAct/BioGRID) [PMID 21988832].
IL15 is in a complex with MFGE8 (CORUM) [PMID 29535850].